Organism: Drosophila melanogaster
Source: Gene Ontology annotations
Aspect: molecular function
Evidence codes: IDA direct assay

Genes annotated directly (1):
- Ssdp (Sequence-specific single-stranded DNA-binding protein): enables, IDA PMID:20730086

Further genes annotated to more specific terms (5):
- moi (modigliani)
- rad50 (rad50)
- RPA1 (Replication protein A1)
- tea (telomere ends associated)
- ver (verrocchio)

GO term: sequence-specific single stranded DNA binding
Binding to single-stranded DNA of a specific nucleotide composition.
Identifier: GO:0098847
Parent terms: is a single-stranded DNA binding; is a sequence-specific DNA binding
Child terms with annotated genes: single-stranded telomeric DNA binding (5)
